Gene list: abnormal bone structure
Species: Mus musculus (genes given as human orthologs)
Database: Harmonizome dataset MPO Gene-Phenotype Associations
Description: Any anomaly in the composite material or the layered arrangement of the bony skeleton. (Human Phenotype Ontology, HP_0003330)
Link: http://www.informatics.jax.org/searches/Phat.cgi?id=MP:0003795
Set type: phenotype
Association: gene-phenotype associations from phenotyping studies of knockout mice
Measurement: association by various assays depending on phenotype

Genes (523):
FGF23, CREB3L1, PYY, PIP4K2B, MSTN, TWIST2, ALG13, NR1H4, CTHRC1, PTHLH, XYLB, EGR1, TNS3, APOE, ELK4, CLSTN3, SPNS2, FLT3, CD47, C3, PTPN3, USP1, SMPD3, GPR65, PKD1,
SMS, FBN1, CSF1, HDAC8, SIRT6, DAB1, ATF4, SUCO, RIC1, PITX3, NOS3, EYA3, IBSP, BMP7, LIN28A, ANKRD11, LAMC2, COL10A1, SH3PXD2B, ENPP1, BRPF1, CD40, NLRP3, IL6ST, PRDM4,
AGL, STIM1, SFRP1, TYROBP, MECOM, IDS, PRKD3, IDUA, TNFRSF11A, NFE2, GJA1, NPR3, SMN1, PTPN2, CST5, MPZL3, PZP, HTR1B, PER1, ARL6IP5, IGHM, RASSF2, ITGB3, SPI1, DKK2,
FOXN1, RETREG3, PHF20, PDYN, LMNA, AHCYL1, CD40LG, TWSG1, SOST, C5AR1, BAZ1B, SLC34A1, CTNS, DEF6, BACH2, FGFR1, PTH, HTRA1, GLG1, PPIB, PER2, COL12A1, LIMD1, SLC4A2, SPTA1,
CD14, ABCB4, PHOSPHO1, CDO1, MAP3K1, NELL1, SLC30A5, CD44, ZDHHC13, TMEM119, ADH5, CYP27B1, MYO6, TMEM64, GHRHR, FZD9, RPS6KA3, KLF10, BGN, LRP2, P2RX7, PLCG2, JAK1, CAV1, UMOD,
UBE3B, TP53, CD68, MAPKBP1, ESR1, PARL, EXT2, CBX6, ABHD5, VDR, IHH, CCNE1, NR3C1, RNF169, PRSS50, GPC3, IL20RA, HDAC6, LBR, FSHR, WDR37, FAM107B, MPIG6B, LRP5, HELLS,
SLC39A13, ID4, MGP, IFNB1, EFEMP1, CRTAP, SLC38A10, PTGS2, ROR2, DDR2, CD36, GGT1, SMAD3, PPARG, SLC40A1, PARVB, POSTN, SNAP47, MIGA2, C3AR1, AGTR2, POLG, FARSA, TNIK, ESR2,
GATA1, CAND2, DLX5, SH3BP2, PRRX1, BMP5, SLC26A2, FBLIM1, ZAP70, HAT1, ID1, SERP1, THRA, ALOX5, SRC, IL17RB, IGF2, KHDRBS1, GUSB, PEDS1, INPP5D, EIF2AK3, CRH, CYB561, SLC37A4,
FGFR2, PTGER4, CLDN18, MMP2, COL7A1, CNOT3, AGER, NACA, HNF1A, NCOA1, NOS2, RGS10, TRAM2, CXCR2, SPP1, ERRFI1, TRPV5, TRPS1, TNF, VANGL2, SQSTM1, DNASE1L2, MGAT2, CALCB, CCN3,
ARHGAP1, LRP6, TLR4, IRS1, CCR2, CARTPT, ACP5, CPAP, COL1A1, PRKAR1A, CDC25A, SBNO2, IRAK3, HCST, NBR1, ALDH2, SLC4A4, MMP14, BABAM2, NPTN, GPR55, SP3, AMER1, SLC5A2, LEPR,
MCPH1, SLC20A2, GAB2, GPRC6A, HIVEP3, BBS12, NCOR2, RGN, PHEX, NBEAL2, CRY2, SIGLEC15, NHERF1, BMAL1, GNA11, NABP2, STAT1, WNT16, PGR, OCLN, SIK3, THBS2, MARCHF9, SATB2, IRF9,
FHL2, CCN2, NXN, ARL4D, PI16, CCL13, JDP2, EWSR1, TNFSF11, ANO6, TBC1D2B, MRAP2, EIF4E3, EPB41L5, EVC2, MEPE, PLEKHO1, AKR1A1, DSG1, DMXL2, FKBP11, DCN, ELMOD1, DUOX2, ACKR1,
IL6, COL1A2, ADAM8, BBS5, ZCCHC14, CADM1, DOP1B, PDIA3, MSX2, HP1BP3, ADIPOQ, ERCC2, PAX1, PRDM5, GSK3B, ATP6V0D2, TCIRG1, NFKB2, PRKCD, ERCC1, NOS1, AMPD3, TOB2, BGLAP, CUL7,
DDHD1, KMT5B, PRMT3, FTO, PRKACA, MMP9, FRZB, MIA3, PTPRE, MYSM1, B9D1, TTLL4, PITX1, RELA, VCP, SLC3A1, PLXNA1, SETDB1, SPARC, PEX7, ESRRA, MCHR1, BTD, NOS1AP, FIG4,
PRPSAP2, SGPL1, SLC12A1, XYLT1, INPP4B, ADAM17, FAM20C, GHR, ACP2, FBXO11, UNC93B1, PLS3, MTSS1, CEBPB, LTBP3, TRAF6, DMP1, MC4R, MMP13, RNF7, TRIP11, SLC5A1, BBX, USH1C, MYO7A,
WAS, KLKB1, CNR1, ITGB2, LIF, KITLG, PIAS2, FGF2, NFKB1, ARID4A, P2RY13, HSPG2, COL11A1, OSCAR, CASP3, GPR68, JAM2, FAM117B, TNFRSF11B, KCNJ16, GRM1, GCM2, PAPSS2, FLNB, NSUN2,
SMURF1, PRLR, BDKRB2, CLEC2D, CTNNB1, ITGB1BP1, LRRK1, MATN3, SFRP2, PEX2, GALC, EBF1, THRB, ATP2A2, ASPA, SERINC3, CUX1, EGR2, NF2, CLCN7, ARSB, IFT80, PDK4, LIFR, GRIN2D,
IFNAR1, MAPKAPK2, DAAM2, CSF1R, UNC13D, EBF2, IAPP, GSN, PCOLCE, QRFPR, MLEC, WDR1, MITF, SYK, SECISBP2, SIAH2, FARP2, FGF18, NPY4R, NPR2, PTPRC, CTSV, FOSL2, CALCR, SNAPC4,
TOB1, ALPL, CYP19A1, SCN3B, CASR, NPY2R, DNM3OS, APOBEC2, BMP3, ANKH, METTL24, NACAD, WWOX, ATP6V0A4, ACAP3, SACK1G, IGF1, KL, USP38, FGFR3, CEBPE, CIT, FBN2, ISG15, OSTM1,
COL2A1, DCSTAMP, CISD2, EGFR, TGFB1, SLC39A14, L3MBTL2, PTGER2, ZMPSTE24, TMEM132A, CAMK4, DEGS1, CTSK, CNMD, IL10, ADRB2, GNPTAB, TNFAIP1, CHAD, DLL3, TBX22, SLC25A21, RNASE10, WWP1, ANK1,
CHD7, GNAS, DLL1, PTPN6, CHSY1, INS, LEP, TWIST1, RUNX2, TNFRSF1A, CNN1, GALNT3, ACAN, ANXA1, LARGE1, MYO1C, FOS, RRM2B, ATR, TCF7, BTRC, FERMT3, NFIX
